GO term: phosphate-containing compound metabolic process
Species: Candida parapsilosis CDC317
Database: Gene Ontology annotations
Description: The chemical reactions and pathways involving the phosphate group, the anion or salt of any phosphoric acid.
Identifier: GO:0006796
Synonyms: phosphate metabolism
Parent terms: is a metabolic process
Child terms with annotated genes: phosphorylation (98); dephosphorylation (16)
Aspect: biological process
Evidence codes: IEA electronic annotation

Genes annotated directly (2):
- IPP1 (inorganic diphosphatase): acts upstream of or within, IEA
- CPAR2_803510 (inorganic diphosphatase): acts upstream of or within, IEA

Further genes annotated to more specific terms (114):
AKL1, ATG1, BCK1, BUB1, CAK1, CBK1, CDC14, CDC15, CDC28, CDC5, CEK1, CEK2, CHK1, CKA1, CKA2, CLA4, CMK1, CPAR2_103760, CPAR2_105390, CPAR2_105560, CPAR2_107760, CPAR2_108840, CPAR2_205070, CPAR2_207040, CPAR2_207170,
CPAR2_207500, CPAR2_208870, CPAR2_211130, CPAR2_211240, CPAR2_212760, CPAR2_300890, CPAR2_301160, CPAR2_301780, CPAR2_302540, CPAR2_401830, CPAR2_404320, CPAR2_405120, CPAR2_405490, CPAR2_405710, CPAR2_406290, CPAR2_407630, CPAR2_501760, CPAR2_502490, CPAR2_503020, CPAR2_602180, CPAR2_602210, CPAR2_700710, CPAR2_701900, CPAR2_702870, CPAR2_801360,
CPAR2_804940, CPAR2_805270, CPAR2_806480, CPP1, CRK1, CSK1, DBF2, DUN1, FUN31, GCN2, GIN4, HOG1, HRK1, HSL1, HST7, IME2, IPL1, IRE1, KIC1, KIN2, KIN3, KNS1, KSP1, MIH1, MKC1,
MKK2, MPS1, NIK1, NPR1, PAN3, PBS2, PDK2, PHO85, PKC1, PKH3, PRK1, PRR2, PTC1, PTC2, PTC5, PTC6, PTK2, PTP1, PTP2, RAD53, RCK2, RIM15, RIO2, SCH9, SHA3,
SIW14, SLN1, SNF1, SSK2, SSN3, STE11, SWE1, TEP1, TPK1, TPK2, VPS15, YAK1, YCK2, YVH1
